# Sleep Deprivation

Organism: Homo sapiens
Source: Harmonizome dataset DisGeNET Gene-Phenotype Associations
Set type: phenotype
Association: gene-phenotype associations curated from genetic association studies
Measurement: genetic association by data aggregation from genome-wide association and other genetic association studies

Genes (14):
- BACE1 (beta-secretase 1)
- BDNF (brain derived neurotrophic factor)
- CST3 (cystatin C)
- CTSH (cathepsin H)
- DLAT (dihydrolipoamide S-acetyltransferase)
- DRD1 (dopamine receptor D1)
- EEF2 (eukaryotic translation elongation factor 2)
- GRIN2B (glutamate ionotropic receptor NMDA type subunit 2B)
- GSR (glutathione-disulfide reductase)
- MAP2K4 (mitogen-activated protein kinase kinase 4)
- NAMPT (nicotinamide phosphoribosyltransferase)
- NGB (neuroglobin)
- NRGN (neurogranin)
- PTGS1 (prostaglandin-endoperoxide synthase 1)

Link: https://www.disgenet.org/browser/0/1/0/C0037316
